GO term: atrial cardiac muscle cell to AV node cell communication by electrical coupling
Species: Sus scrofa
Database: Gene Ontology annotations
Description: The process that mediates signaling interactions between an atrial cardiomyocyte and an AV node cell by transfer of current between their adjacent cytoplasms via intercellular protein channels.
Identifier: GO:0086044
Synonyms: atrial cardiomyocyte to atrioventricular node cell communication by electrical coupling; atrial cardiomyocyte to AV node cell communication by electrical coupling
Parent terms: is a cell communication by electrical coupling involved in cardiac conduction; is a atrial cardiac muscle cell to AV node cell communication
Aspect: biological process
Evidence codes: IBA biological aspect of ancestor; IEA electronic annotation

Genes annotated directly (1):
- GJA5 (gap junction protein alpha 5): involved in, IBA; IEA
